Organism: Homo sapiens
Source: Probes & Drugs

Targets (4):
- BRD2 (bromodomain containing 2): biochemical pActivity 5.92
- BRD3 (bromodomain containing 3): biochemical pActivity 5.65
- BRD4 (bromodomain containing 4): biochemical pActivity 7.54; cellular pActivity 6.28
- BRDT (bromodomain testis associated): biochemical pActivity 5.53

Compound: ZL0420
